Organism: Homo sapiens
Source: Harmonizome
Sets of proteins targeted by drugs by data aggregation

MBTPS1 (COMPOUND 7B [PMID: 17583500])
F2RL1 (ISOX-CHA-CHG-ALA-ARG-DPR(4FB)-NH2)
HMGCR (GLPDGG PEPTIDE [PMID: 20494585])
INSR (AGT-182)
KISS1R (KISSPEPTIN-54)
USP1 (FLAVIN-ADENINE DINUCLEOTIDE)
NPY2R (JNJ-5207787)
OXER1, TRPV1 (5S-HETE)
GRK2, GRK5, MET (COMPOUND 1O [PMID: 24210504])
FLT3 (FLT3/CDK4/6 INHIBITOR FLX925)
CCL21, CXCL8 (RECOMBINANT LYMPHOTOXIN BETA)
MUSK, NTRK1, RET, JAK3, FGFR3, JAK2 (COMPOUND 1D [PMID: 21493067])
HCRTR2 (T-516)
CFTR (ABBV-3221)
PCSK9 (EVOLOCUMAB)
HMGCR (PITAVASTATIN SODIUM)
NPY5R, NPY2R (PYY-(3-36))
CHRM5 (HYOSCYAMINE)
GNRHR (DESLORELIN ACETATE)
P2RY4 (2-AMINO-URIDINE-5'-MONOPHOSPHATE)
PTPRG (COMPOUND 1 [PMID: 21882820])
S1PR1 (ST-2191)
ESR1 (4-METHYLBENZOIC ACID METHYL ESTER)
PPARG (MRL20)
TLR2, TLR4, TLR9 (TLR AGONIST CADI-05)
HRH2 (METHANTHELINE BROMIDE)
LTF, PTGS2 (PARECOXIB)
HSD17B10 (STEARIC ACID; A C18 straight-chain saturated fatty acid component of many animal and vegetable lipids. As well as in the diet, it is used in hardening soaps, softening plastics and in making cosmetics, candles and plastics. (Chemical Entities of Biological Interest Ontology, CHEBI_28842))
RXFP4 (EUROPIUM-LABELLED INSL5)
NCOA3, PAX8 (IRINOTECAN HYDROCHLORIDE HYDRATE)

Collection: DGIdb Drug Targets 2026
